Organism: Caenorhabditis elegans
Source: WormBase phenotype annotations

Genes whose perturbation gives this phenotype (1):
- let-2 (Collagen alpha-2(IV) chain): (allele) WBPaper00067015

Further genes annotated to more specific terms (2):
age-1 phaf-1

Phenotype: healthspan phenotype
Animals exhibit variations in healthspan, the period within which animals are or appear to be generally healthy as indicated, for example, by mobility, compared to controls.
Identifier: WBPhenotype:0002670
Parent terms: is a organism physiology phenotype
Child terms with annotated genes: extended healthspan (1); shortened healthspan (1)
